GO term: Golgi apparatus (part 2 of 3)
Species: Arabidopsis thaliana
Database: Gene Ontology annotations
Description: A membrane-bound cytoplasmic organelle of the endomembrane system that further processes the core oligosaccharides (e.g. N-glycans) added to proteins in the endoplasmic reticulum and packages them into membrane-bound vesicles. The Golgi apparatus operates at the intersection of the secretory, lysosomal, and endocytic pathways.
Identifier: GO:0005794
Synonyms: Golgi complex
Parent terms: is a intracellular membrane-bounded organelle; part of cytoplasm; part of endomembrane system
Child terms with annotated genes: Golgi membrane (493); GARP complex (6); Golgi lumen (1); cis-Golgi network (20); COG complex (16); COPI vesicle coat (15); clathrin coat of trans-Golgi network vesicle (13); Ric1-Rgp1 guanyl-nucleotide exchange factor complex (3); Golgi apparatus subcompartment (420); TRAPPII protein complex (8); TRAPPIII protein complex (4)
Aspect: cellular component
Evidence codes: EXP inferred from experiment; HDA high-throughput direct assay; IBA biological aspect of ancestor; IC inferred by curator; IDA direct assay; IEA electronic annotation; IPI physical interaction; ISM sequence model; ISS sequence or structural similarity; NAS non-traceable author statement; RCA reviewed computational analysis; TAS traceable author statement

Genes annotated directly, continued:
- CYP706A1: located in, HDA PMID:22430844
- CYP706A2 (cytochrome P450, family 706, subfamily A, polypeptide 2): located in, HDA PMID:22430844
- CYP71A25: located in, HDA PMID:22430844
- CYP71B6: located in, HDA PMID:22430844
- delta-ADR: located in, IDA PMID:28559361; ISM
- DELTA-TIP: located in, HDA PMID:22430844
- DET3: located in, HDA PMID:22430844
- DGL1: located in, HDA PMID:22430844
- DWF5: located in, HDA PMID:22430844
- ECA3 (endoplasmic reticulum-type calcium-transporting ATPase 3): located in, IDA PMID:18024560; HDA PMID:22430844; HDA PMID:22923678
- ECIP1: located in, HDA PMID:22430844
- EDA30: located in, HDA PMID:22430844
- EIF2: located in, HDA PMID:28887381
- EMB2765: located in, HDA PMID:28887381
- EMP1: located in, HDA PMID:16618929; HDA PMID:22430844; HDA PMID:22923678; HDA PMID:25122472
- EPC1: is active in, IBA | located in, HDA PMID:16618929; IDA PMID:17426055; HDA PMID:22923678; IDA PMID:27895225
- ERD2: located in, IDA PMID:16244155
- ERD2B: located in, IDA PMID:19717464; HDA PMID:22430844
- ERD3: located in, HDA PMID:22430844; HDA PMID:22923678
- ERDL6: located in, HDA PMID:22430844
- ERMO2: located in, IDA PMID:19933202
- ESK1: is active in, IBA | located in, IDA PMID:25141999
- EULS3: located in, HDA PMID:28887381
- EXL2: located in, HDA PMID:22430844
- EXLA1: located in, HDA PMID:22430844
- EXO: located in, HDA PMID:22430844
- F8H: located in, IDA PMID:19224953
- FAAH: located in, HDA PMID:22430844
- FER4: located in, HDA PMID:28887381
- FKBP15-2: located in, HDA PMID:22430844
- FLA13: located in, HDA PMID:22430844
- FRA8: located in, IDA PMID:16272433
- FRB1: part of, IDA PMID:22916179
- FT1: is active in, IBA | located in, HDA PMID:22430844; ISM
- FUT11: located in, TAS PMID:11698403; ISM
- FUT12: located in, HDA PMID:16618929; HDA PMID:22430844; HDA PMID:22923678; ISM
- GAE1 (UDP-D-glucuronate 4-epimerase 1): located in, HDA PMID:22430844; IDA PMID:22430844; HDA PMID:22923678; HDA PMID:25122472
- GAE5: located in, HDA PMID:22923678
- GAE6: located in, HDA PMID:22430844; IDA PMID:22430844; HDA PMID:22923678; ISM
- GALS1: located in, IDA PMID:23243126
- GALT1 (galactosyltransferase1): located in, IDA PMID:17630273; ISM
- GATL2: is active in, IBA | located in, IDA PMID:21300919
- GATL3: is active in, IBA | located in, IDA PMID:21300919
- GATL5: is active in, IBA | located in, IDA PMID:24092888; IDA PMID:24905498; ISM
- GATL7: is active in, IBA | located in, IDA PMID:21300919
- GAUT1: is active in, IBA | located in, HDA PMID:16618929; HDA PMID:22430844; HDA PMID:22923678
- GAUT10: is active in, IBA | located in, HDA PMID:22430844; HDA PMID:22923678; IDA PMID:34890462
- GAUT11: is active in, IBA | located in, HDA PMID:22430844; IDA PMID:34890462
- GAUT12: is active in, IBA | located in, IDA PMID:17322407
- GAUT13: is active in, IBA | located in, IDA PMID:23709340
- GAUT14: is active in, IBA | located in, IDA PMID:23709340
- GAUT3 (galacturonosyltransferase 3): is active in, IBA | located in, HDA PMID:16618929; HDA PMID:22430844; HDA PMID:22923678
- GAUT4: is active in, IBA | located in, HDA PMID:22430844; IDA PMID:33072156
- GAUT6: is active in, IBA | located in, IDA PMID:33072156
- GAUT7: is active in, IBA | located in, HDA PMID:16618929; HDA PMID:22430844; HDA PMID:22923678; IDA PMID:33072156
- GAUT9: is active in, IBA | located in, HDA PMID:16618929; HDA PMID:22430844; HDA PMID:22923678
- GC1: located in, IDA PMID:18182439; IEA; ISM
- GC2: located in, IDA PMID:18182439; IEA
- GC4 (golgin Putative 4): is active in, IBA | located in, IDA PMID:18182439; IEA
- GC5: located in, IDA PMID:18182439; IEA
- GC6: located in, IDA PMID:18182439; IEA
- GCR1: located in, HDA PMID:22430844
- GDAP1: is active in, IBA | located in, IDA PMID:18182439; IEA
- GF14 PHI: located in, HDA PMID:22430844
- GG1: is active in, IBA | located in, IDA PMID:17158913; IEA
- GH9A1: located in, IDA PMID:16284310; HDA PMID:22430844; HDA PMID:22923678
- GMII (golgi alpha-mannosidase II): located in, IDA PMID:16460512; HDA PMID:16618929; HDA PMID:22430844; HDA PMID:22923678; 1 more
- GNL1: located in, IDA PMID:17653190
- GONST1: located in, IDA PMID:11595802; ISM
- GONST4: located in, IDA PMID:15480787; HDA PMID:22430844; IDA PMID:27381418
- GONST5 (golgi nucleotide sugar transporter 5): located in, IDA PMID:15480787; HDA PMID:22430844
- GOS11: located in, HDA PMID:22430844; ISM
- GOS12: located in, HDA PMID:22923678; ISM
- GPX3: located in, HDA PMID:22923678; IDA PMID:28102911
- GR-RBP6: located in, HDA PMID:22923678
- GRF1: located in, HDA PMID:22430844
- GRF2: located in, HDA PMID:22430844
- GRF3: located in, HDA PMID:22430844
- GRF5: located in, HDA PMID:22430844
- GRF7: located in, HDA PMID:22430844
- GRV2: located in, HDA PMID:22430844
- GRXC2 (Glutaredoxin family protein): located in, HDA PMID:22430844
- GSL05: located in, HDA PMID:22430844
- GSL10: located in, HDA PMID:22430844
- GSL8: located in, HDA PMID:22430844
- GT18: located in, IDA PMID:22474179; ISM
- GTR1: located in, HDA PMID:22430844
- GUT1: located in, HDA PMID:16618929; HDA PMID:22430844; HDA PMID:22923678; IDA PMID:25141999; 1 more
- GXM2: is active in, IBA | located in, IDA PMID:23045523
- GXM3: is active in, IBA | located in, IDA PMID:23045523
- GXMT1: is active in, IBA | located in, IDA PMID:22893684; IDA PMID:23045523
- HA1: located in, HDA PMID:22430844
- HA2: located in, HDA PMID:22430844
- HAI1: located in, IDA PMID:22007837; IEA
- HAP6: located in, HDA PMID:22430844
- HEME2: located in, HDA PMID:28887381
- HIR1: located in, HDA PMID:22430844
- HSBP: located in, HDA PMID:22430844
- HSC70-1: located in, HDA PMID:22430844
- HSP70: located in, HDA PMID:22430844
- Hsp70-2: located in, HDA PMID:22430844
- HSP81-2: located in, HDA PMID:22430844
- HSP81-3 (heat shock protein 81-3): located in, HDA PMID:22430844
- Hsp81.4: located in, HDA PMID:22430844
- ILL1: located in, HDA PMID:22430844
- IRX14: located in, IDA PMID:20335400; HDA PMID:22430844; HDA PMID:22923678; IEA; 1 more
- IRX14-L: located in, IDA PMID:20335400; IEA; ISM
- IRX15: is active in, IBA | located in, IDA PMID:21251108
- IRX15-L: is active in, IBA | located in, IDA PMID:21251108
- IRX9: located in, IDA PMID:17322407; IEA; ISM
- IRX9-L: located in, IDA PMID:20335400
- JASON: located in, IDA PMID:28922756
- KIN10: located in, IDA PMID:25697797; IEA
- KOB1: located in, HDA PMID:22430844; HDA PMID:22923678
- LACS4: located in, HDA PMID:22430844
- LACS8: located in, HDA PMID:22430844
- LAG1: located in, IDA PMID:18643979
- LCV1: located in, HDA PMID:22430844
- LCV2: located in, HDA PMID:22430844; HDA PMID:22923678; HDA PMID:25122472
- LGT5: is active in, IBA | located in, IDA PMID:33072156
- LGT8: is active in, IBA | located in, IDA PMID:21300919
- LHCB4.3: located in, HDA PMID:28887381
- LOH2: located in, IDA PMID:18643979
- LP1: located in, HDA PMID:28887381
- LPR2: located in, HDA PMID:22430844
- LTP2 (lipid transfer protein 2): located in, HDA PMID:22923678; HDA PMID:25122472
- LTPG1: located in, EXP PMID:19366900; IEA
- LysoPL2: located in, IDA PMID:26932457
- MAN2: located in, IDA PMID:41555794
- MAN5: located in, IDA PMID:41555794
- MGP2: is active in, IBA | located in, HDA PMID:16618929; IDA PMID:20738727; HDA PMID:22430844; HDA PMID:22923678; 1 more
- MGP4: is active in, IBA | located in, IDA PMID:21288267; IDA PMID:21421394
- MLO2: located in, HDA PMID:22430844
- MNS1: located in, HDA PMID:16618929; IDA PMID:19914916; IDA PMID:20023195; HDA PMID:22430844; 2 more
- MNS2: located in, HDA PMID:16618929; IDA PMID:19914916; IDA PMID:20023195; HDA PMID:22430844; 2 more
- MNS3: located in, HDA PMID:16618929; IDA PMID:20023195; HDA PMID:22430844; HDA PMID:22923678; 2 more
- MSBP1: located in, HDA PMID:22430844
- MSR1: is active in, IBA | located in, HDA PMID:16618929; HDA PMID:22430844; HDA PMID:22923678; IDA PMID:22966747; 1 more
- MSR2: is active in, IBA | located in, HDA PMID:16618929; HDA PMID:22430844; HDA PMID:22923678; IDA PMID:22966747; 1 more
- MTP11: located in, IDA PMID:17494768; IDA PMID:39844728
- MUR3: located in, HDA PMID:16618929; HDA PMID:22430844; HDA PMID:22923678; ISM
- MUR4: located in, IDA PMID:12566589; HDA PMID:22430844; ISM
- NACA3: located in, HDA PMID:22430844
- NHL3: located in, HDA PMID:22430844
- NKS1: located in, HDA PMID:22430844; HDA PMID:22923678
- NPC2: located in, IDA PMID:29300825
- NRAMP3: located in, HDA PMID:22430844
- NSF: located in, HDA PMID:22430844
- NST-K1: located in, IDA PMID:25053812
- OASB: located in, HDA PMID:22923678
- p24beta2 (emp24/gp25L/p24 family/GOLD family protein): is active in, IBA | located in, IDA PMID:22577184; IEA
- P4H2: located in, HDA PMID:22923678; HDA PMID:25122472
- P5CS1: located in, HDA PMID:28887381
- PA2: located in, HDA PMID:22430844
- PAP2: located in, HDA PMID:22923678; HDA PMID:25122472
- PATL1: located in, HDA PMID:22430844
- PATL2: located in, HDA PMID:22430844
- PDIL1-2: located in, HDA PMID:22430844
- PDIL2-3: located in, HDA PMID:22430844
- PECT1: located in, HDA PMID:28887381
- PGIP1: located in, HDA PMID:22430844
- PGP1: located in, HDA PMID:28887381
- PGSIP1: is active in, IBA | located in, IDA PMID:21124849; IDA PMID:22706449; IEA
- PGSIP2: is active in, IBA | located in, IDA PMID:20852069; HDA PMID:22430844; IDA PMID:22706449; HDA PMID:22923678; 1 more
- PGSIP3: is active in, IBA | located in, IDA PMID:21124849; IDA PMID:22706449; IEA; ISM
- PGSIP4: is active in, IBA | located in, IDA PMID:22706449; IEA
- PGSIP5: is active in, IBA | located in, IDA PMID:22706449; IEA; ISM
- PGSIP6: is active in, IBA | located in, HDA PMID:22430844; IDA PMID:22706449; HDA PMID:22923678; HDA PMID:25122472
- PHI-1: located in, HDA PMID:22430844
- PHO1: located in, IDA PMID:22449068; IDA PMID:37638714; IEA
- PHO2: located in, IDA PMID:22634761; IDA PMID:24122829
- PHOT2: located in, IDA PMID:16507089
- PHT1;4: located in, HDA PMID:22430844
- PHT4;6: located in, IDA PMID:18086223
- PIP2E: located in, HDA PMID:28887381
- PIS1: is active in, IBA | located in, IDA PMID:18402553; IEA
- PIS2 (Putative CDP-diacylglycerol-inositol 3-phosphatidyltransferase 2): is active in, IBA | located in, IDA PMID:18402553; IEA
- PLA2-ALPHA: located in, IDA PMID:20525850; IEA
- PLA2-GAMMA: located in, IDA PMID:21278126; IEA
- PME1: is active in, IBA | located in, HDA PMID:22923678; HDA PMID:25122472
- PMP: located in, HDA PMID:22430844
- POK: located in, IDA PMID:15235115; IEA; ISM
- POM1: located in, IDA PMID:22327741
- POP2: located in, HDA PMID:22430844
- PPME1: located in, NAS PMID:16564517; IEA
- PRA1.B1: is active in, IBA | located in, HDA PMID:22430844; HDA PMID:25122472
- PRA1.B2: is active in, IBA | located in, HDA PMID:22430844; HDA PMID:22923678; HDA PMID:25122472
- PRA1.B4: is active in, IBA | located in, HDA PMID:22430844; HDA PMID:22923678; HDA PMID:28887381
- PRA1.B6: is active in, IBA | located in, IDA PMID:21059161
- PRA1.E: is active in, IBA | located in, HDA PMID:22430844
- PRA7: is active in, IBA | located in, HDA PMID:22430844
- PRX52 (Peroxidase superfamily protein): located in, HDA PMID:22430844
- PRXCB: located in, HDA PMID:22430844
- PSK4 (phytosulfokine 4 precursor): located in, HDA PMID:22430844
- PTR2: located in, HDA PMID:22430844
- PYD2: located in, HDA PMID:22430844
- QSOX2: located in, HDA PMID:16618929; HDA PMID:22430844; HDA PMID:22923678
- QUA1: is active in, IBA | located in, HDA PMID:16618929; HDA PMID:22430844; HDA PMID:22923678
- QUA3: located in, HDA PMID:16618929; HDA PMID:22430844; HDA PMID:22923678; HDA PMID:25122472
- QUL2: located in, HDA PMID:22430844
- RAB1A: is active in, IBA | located in, IDA PMID:21269510; IEA
- RAB1C: is active in, IBA | located in, IDA PMID:21269510; HDA PMID:22430844; IEA
- RAB6A: colocalizes with, IDA PMID:29975455 | located in, HDA PMID:22923678; HDA PMID:25122472
- RAB7B: located in, HDA PMID:22430844
- RAB8C: colocalizes with, IDA PMID:19233904
- RABG3A: located in, HDA PMID:22430844
- RABG3c: located in, HDA PMID:22430844
- RABG3d: located in, HDA PMID:22430844
- RABG3E: located in, HDA PMID:22430844
- RAN-1: located in, HDA PMID:22430844
- RAN1: located in, HDA PMID:16618929; HDA PMID:22923678; HDA PMID:25122472; ISM
- RAN2: located in, HDA PMID:22430844
- RAN3 (RAN GTPase 3): located in, HDA PMID:22430844
- RBL1: located in, IDA PMID:16223493
- RBL2: located in, IDA PMID:16223493
- RBOHD: located in, HDA PMID:22430844
- RCA: located in, HDA PMID:28887381
- RD21A: located in, EXP PMID:22396764; IEA
- RD22: located in, HDA PMID:22923678
- RER1B: located in, IDA PMID:10972878
- RGP1: is active in, IBA | located in, IDA PMID:17071651; IDA PMID:21478444; IEA
- RGP2 (reversibly glycosylated polypeptide 2): is active in, IBA | located in, IDA PMID:17071651; IDA PMID:21478444; IEA
- RGP3: is active in, IBA | located in, IDA PMID:21478444; IEA
- RGP4: is active in, IBA | located in, IDA PMID:21478444; IEA
- RGP5: is active in, IBA | located in, IDA PMID:21478444; IEA
- RGXT1: is active in, IBA | located in, IDA PMID:17056709
- RGXT2 (rhamnogalacturonan xylosyltransferase 2): is active in, IBA | located in, IDA PMID:17056709
- RLP4: located in, HDA PMID:22923678
- ROC2: located in, HDA PMID:22430844
- ROC3: located in, HDA PMID:22430844
- ROC5: located in, HDA PMID:22430844
- RPL23AA: located in, HDA PMID:28887381
- RRA3: is active in, IBA | located in, HDA PMID:22430844; HDA PMID:22923678; HDA PMID:25122472
- RTE1: is active in, IBA | located in, IDA PMID:17644624
- RTH: is active in, IBA | located in, IDA PMID:28541511
- RWA1: is active in, IBA | located in, IDA PMID:21673009
- RWA2: is active in, IBA | located in, IDA PMID:21673009; HDA PMID:22430844
- RWA3: is active in, IBA | located in, IDA PMID:21673009
- RWA4: is active in, IBA | located in, IDA PMID:21673009
- S1P: is active in, IBA | located in, IDA PMID:17662035; HDA PMID:22430844
- SBH1: located in, IDA PMID:18643979
- SBH2: located in, IDA PMID:18643979
- SC3: located in, HDA PMID:22923678
- SCAMP5: located in, HDA PMID:22430844
- SEC22: located in, IDA PMID:16244155
- SGB1: located in, HDA PMID:22430844; HDA PMID:22923678
- SMT2: located in, HDA PMID:22430844
- SOT12: located in, IDA PMID:21828250
- SOUL-1: located in, HDA PMID:22430844
- SPPL1: located in, HDA PMID:22430844; HDA PMID:22923678
- SPS3F: is active in, IBA | located in, IDA PMID:24905498
- SS2: located in, HDA PMID:22430844
- SUB1: located in, HDA PMID:22430844
- SUT2: located in, HDA PMID:22430844
- SYP31: located in, IDA PMID:33576796; IEA
- SYP32: located in, IDA PMID:33576796; IEA; ISM
- SYP43: located in, HDA PMID:22923678; IEA; ISM
- SYP81: located in, IDA PMID:18764818
- SYTB: located in, IDA PMID:22140429
- TBL13: is active in, IBA | located in, HDA PMID:22430844
- TBL16: is active in, IBA | located in, HDA PMID:22430844; HDA PMID:22923678
- TBL22 (TRICHOME BIREFRINGENCE-LIKE 22): is active in, IBA | located in, HDA PMID:22430844
- TBL27: is active in, IBA | located in, IDA PMID:22086088
- TBL3 (trichome birefringence-like protein (DUF828)): is active in, IBA | located in, IDA PMID:21124849; IDA PMID:26556650
- TBL31: is active in, IBA | located in, IDA PMID:26556650
- TBL32 (TRICHOME BIREFRINGENCE-LIKE 32): is active in, IBA | located in, IDA PMID:26745802
- TBL33 (TRICHOME BIREFRINGENCE-LIKE 33): is active in, IBA | located in, IDA PMID:26745802
- TBL34: is active in, IBA | located in, IDA PMID:21124849; IDA PMID:26795157
- TBL35: is active in, IBA | located in, IDA PMID:26795157
- TBL37: is active in, IBA | located in, IDA PMID:32732351
- TCH4: located in, HDA PMID:22430844
- TCTP: located in, HDA PMID:22430844
- TET8: located in, HDA PMID:22430844
- TIL: located in, HDA PMID:22430844
- TIP1: located in, HDA PMID:22430844; IDA PMID:22430844; HDA PMID:22923678; HDA PMID:25122472
- TIP2: located in, HDA PMID:22430844
- TMN1: located in, HDA PMID:16618929; HDA PMID:22430844; HDA PMID:22923678; HDA PMID:25122472
- TMN6: located in, HDA PMID:16618929; HDA PMID:22430844; HDA PMID:22923678; HDA PMID:25122472
- TMN7: located in, HDA PMID:16618929; HDA PMID:22430844; HDA PMID:22923678; HDA PMID:25122472
- TMT2: located in, HDA PMID:22430844
- TOM2A: located in, HDA PMID:22430844
- TPC1: located in, HDA PMID:22430844
- TPST: located in, IDA PMID:19666544; HDA PMID:22430844; HDA PMID:22923678
- TRX3: located in, HDA PMID:22430844
- TSD2: located in, HDA PMID:16618929; IDA PMID:17425712; IDA PMID:17461780; HDA PMID:22430844; 1 more
- TSPO: located in, IDA PMID:21317376
- TUB2: located in, HDA PMID:22430844
- TUB3: located in, HDA PMID:22430844
- TUB4: located in, HDA PMID:22430844
- TUB7: located in, HDA PMID:22430844
- TUB8: located in, HDA PMID:22430844
- TUB9: located in, HDA PMID:22430844
- TUF: located in, HDA PMID:22430844
- UBQ5: located in, HDA PMID:22430844
- UBQ6: located in, HDA PMID:22430844
- UCP2: located in, HDA PMID:22430844; IDA PMID:22430844
- UGT75B1: located in, IDA PMID:24905498
- UGT75B2: located in, IDA PMID:24905498
- UMAMIT2: located in, HDA PMID:22430844
- UTR6: located in, HDA PMID:22430844
- UTr7: located in, IDA PMID:22933714
- UXS1 (UDP-glucuronic acid decarboxylase 1): located in, HDA PMID:16618929; HDA PMID:22430844; HDA PMID:22923678; HDA PMID:25122472; 3 more
- UXS4: located in, HDA PMID:16618929; HDA PMID:22430844; HDA PMID:22923678; HDA PMID:25122472; 2 more
- VAB1: located in, HDA PMID:22430844
- VAB2: located in, HDA PMID:22430844
- VAB3: located in, HDA PMID:22430844
- VAG2: located in, HDA PMID:22430844
- VAMP713: located in, HDA PMID:22430844
- VAMP714: is active in, IBA | located in, IDA PMID:15342965; TAS PMID:15876431
- VHA-A: located in, HDA PMID:22430844
- VHA-A1: located in, HDA PMID:22430844; HDA PMID:22923678; HDA PMID:25122472; IEA
- VHA-A2: located in, HDA PMID:22430844
- VHA-A3: located in, HDA PMID:22430844
- VHP2;2: colocalizes with, IDA PMID:20605924
- VMA10: located in, HDA PMID:22430844
- VP2: colocalizes with, IDA PMID:20605924 | located in, IDA PMID:11163790; HDA PMID:16618929; HDA PMID:22430844; HDA PMID:22923678; 1 more
- VPS28-1: located in, IDA PMID:21934143
- VSR1: located in, IDA PMID:10871276; HDA PMID:22430844; HDA PMID:25122472
- VSR3: located in, HDA PMID:22430844; HDA PMID:22923678; HDA PMID:25122472
- VSR4: located in, HDA PMID:22430844; HDA PMID:22923678; HDA PMID:25122472
- VSR7: located in, HDA PMID:22923678
- VTI1B (Vesicle transport v-SNARE family protein): is active in, IBA | located in, HDA PMID:22923678; IEA
- XBAT34: located in, IDA PMID:41774436
- XBAT35 (uncharacterized protein): is active in, IDA PMID:28951488 | located in, IDA PMID:41774436
- XEG113: is active in, IBA | located in, HDA PMID:16618929; HDA PMID:22923678; HDA PMID:25122472
- XGD1: located in, IDA PMID:18460606; HDA PMID:22923678
- XT1: located in, HDA PMID:22430844; HDA PMID:22923678; IEA; ISM
- XT2: located in, HDA PMID:22430844; HDA PMID:22923678; HDA PMID:25122472; IEA; 1 more
- XTH18: located in, HDA PMID:22430844
- XTH24 (xyloglucan endotransglucosylase/hydrolase 24): located in, HDA PMID:22430844
- XTR6: located in, HDA PMID:22430844
- XXT3: located in, IDA PMID:36856333; IEA; ISM
- XXT4: located in, HDA PMID:22923678; ISM
- XXT5: located in, HDA PMID:16618929; HDA PMID:22430844; HDA PMID:22923678; IEA; 1 more
- XYLT: located in, HDA PMID:22430844
- YKT61: is active in, IBA | located in, HDA PMID:22430844
- YLS5: located in, HDA PMID:28887381
- YUC4: located in, IDA PMID:22233288
- ZAC: located in, IDA PMID:11202441; IEA
- ZF14 (MATE efflux family protein): located in, IDA PMID:22150160

Genes annotated directly: is active in, IBA | located in, IEA (15):
- AT1G14010 (emp24/gp25L/p24 family/GOLD family protein)
- AT1G26690 (emp24/gp25L/p24 family/GOLD family protein)
- AT1G69460 (emp24/gp25L/p24 family/GOLD family protein)
- AT2G03290 (emp24/gp25L/p24 family/GOLD family protein)
- AT2G39805 (Integral membrane Yip1 family protein)
- AT3G29070 (emp24/gp25L/p24 family/GOLD family protein)
- AT5G27490 (Integral membrane Yip1 family protein)
- RA-5 (RAS 5)
- RAB11c (RAB GTPase 11C)
- RABA2b (RAB GTPase homolog A2B)
- RABA2c (RAB GTPase homolog A2C)
- RABA2D (RAB GTPase homolog A2D)
- RABA3 (RAB GTPase homolog A3)
- RABA4B (RAB GTPase homolog A4B)
- SGR4 (Vesicle transport v-SNARE family protein)

Genes annotated directly: is active in, IBA (126):
ALIS5, AT1G09580, AT1G10980, AT1G14970, AT1G16360, AT1G25520, AT1G35510, AT1G38065, AT1G38131, AT1G54320, AT1G57620, AT1G64150, AT1G68650, AT1G69420, AT1G71690, AT2G03040, AT2G15440, AT2G19240, AT2G24440, AT2G31110, AT2G33640, AT2G37585, AT2G40990, AT3G04970, AT3G09320,
AT3G09570, AT3G10780, AT3G18620, AT3G22180, AT3G26935, AT3G48760, AT3G51390, AT3G56920, AT3G56930, AT4G00005, AT4G00840, AT4G01730, AT4G08190, AT4G13010, AT4G13590, AT4G15080, AT4G22750, AT4G24630, AT4G24910, AT4G29950, AT5G04270, AT5G05070, AT5G20165, AT5G41060, AT5G46150,
AT5G50020, AT5G57210, ATPMEPCRC, ATYKT62, Cand6, FUT7, GATL10, GATL4, GAUT15, GAUT2, LGT9, MPI7, NPSN11, NPSN12, NPSN13, p24delta5, PARVUS, PGSIP7, PGSIP8, PMR5, PRA1.B3, PRA1.B5, PRA1.C, PRA1.F1, PRA1.F4,
PRA1.G1, PRA1.G2, PRA1.H, PRA8, RAB18, RABA4a, RABA4C, RABA4D, RABA4E, RABB1a, RABB1C, RABC2A, RABC2b, RABH1a, RABH1d, RABH1e, RGXT3, RRA1, RRA2, TBL1, TBL10, TBL11, TBL12, TBL14, TBL15,
TBL18, TBL19, TBL2, TBL20, TBL21, TBL23, TBL24, TBL25, TBL26, TBL28, TBL30, TBL36, TBL38, TBL39, TBL4, TBL41, TBL42, TBL43, TBL45, TBL5, TBL6, TBL7, TBL8, TBL9, UNE7,
YLS7

Genes annotated directly: located in, IEA (103):
- AGD5 (ARF-GAP domain 5)
- AN (NAD(P)-binding Rossmann-fold superfamily protein)
- ARA4 (P-loop containing nucleoside triphosphate hydrolases superfamily protein)
- AT1G02620 (Ras-related small GTP-binding family protein)
- AT1G03050 (ENTH/ANTH/VHS superfamily protein)
- AT1G05020 (ENTH/ANTH/VHS superfamily protein)
- AT1G08670 (ENTH/VHS family protein)
- AT1G10730 (Clathrin adaptor complexes medium subunit family protein)
- AT1G14686 (ENTH/ANTH/VHS superfamily protein)
- AT1G14910 (ENTH/ANTH/VHS superfamily protein)
- AT1G18830 (Transducin/WD40 repeat-like superfamily protein)
- AT1G25240 (ENTH/VHS/GAT family protein)
- AT1G27700 (Syntaxin/t-SNARE family protein)
- AT1G31440 (SH3 domain-containing protein)
- AT1G31730 (Adaptin family protein)
- AT1G33340 (ENTH/ANTH/VHS superfamily protein)
- AT1G60070 (Adaptor protein complex AP-1, gamma subunit)
- AT1G68110 (ENTH/ANTH/VHS superfamily protein)
- AT1G71300 (Vps52 / Sac2 family)
- AT2G01600 (ENTH/ANTH/VHS superfamily protein)
- AT2G01920 (ENTH/VHS/GAT family protein)
- AT2G18860 (Syntaxin/t-SNARE family protein)
- AT2G20830 (folic acid binding / transferase)
- AT2G25260 (Hyp O-arabinosyltransferase-like protein)
- AT2G25430 (epsin N-terminal homology (ENTH) domain-containing protein / clathrin assembly protein-like protein)
- AT2G27740 (RAB6-interacting golgin (DUF662))
- AT2G30050 (transducin family protein / WD-40 repeat family protein)
- AT2G34730 (myosin heavy chain-like protein)
- AT2G36300 (Integral membrane Yip1 family protein)
- AT3G01340 (Transducin/WD40 repeat-like superfamily protein)
- AT3G01350 (Major facilitator superfamily protein)
- AT3G15380 (Plasma-membrane choline transporter family protein)
